Bilateral sensorineural hearing impairment (HP:0008619)
Homo sapiens, Enrichr library Human Phenotype Ontology

Set type: genes associated with a phenotype
Resource: http://www.human-phenotype-ontology.org/

Genes (9):
ACOX1, ACTG1, ATP6V0A4, CHSY1, DSPP, MITF, MYH9, MYO7A, TBC1D24
